oxidoreductase activity, acting on paired donors, with incorporation or reduction of molecular oxygen, reduced flavin or flavoprotein as one donor, and incorporation of one atom of oxygen
Danio rerio, Gene Ontology annotations

Catalysis of an oxidation-reduction (redox) reaction in which hydrogen or electrons are transferred from reduced flavin or flavoprotein and one other donor, and one atom of oxygen is incorporated into one donor.

Identifier: GO:0016712
Parent terms: is a monooxygenase activity; is a oxidoreductase activity, acting on paired donors, with incorporation or reduction of molecular oxygen
Child terms with annotated genes: heme oxygenase (decyclizing) activity (3); squalene monooxygenase activity (1); steroid 17-alpha-monooxygenase activity (1); steroid 21-monooxygenase activity (1); cholesterol 7-alpha-monooxygenase activity (1); sterol 12-alpha-hydroxylase activity (1); sterol 14-demethylase activity (1); cholesterol 24-hydroxylase activity (3); 24S-hydroxycholesterol 7-alpha-hydroxylase activity (1); aromatase activity (4); fatty acid omega-hydroxylase activity (1)
Aspect: molecular function
Evidence codes: IBA biological aspect of ancestor; IEA electronic annotation

Genes annotated directly: enables, IEA (10):
cyp2k19, cyp2aa7, cyp3a65, coq6, tbxas1, cyp2aa11, cyp3c3, cyp3c2, cyp26b1, zgc:101048

Genes annotated directly: enables, IEA; IBA (7):
cyp2aa12 cyp2aa6 cyp2aa8 cyp2j20 cyp2k18 cyp2k20 cyp2k21

Genes annotated directly: enables, IBA (5):
cyp2x7 cyp2u1 cyp2k16 cyp2k6 cyp2r1

Further genes annotated to more specific terms (17):
cyp17a1, cyp19a1a, cyp19a1b, cyp1c2, cyp21a2, cyp39a1, cyp46a1.2, cyp46a1.3, cyp46a1.5, cyp4t8, cyp51a1, cyp7a1, cyp8b1.3, hmox1a, hmox1b, hmox2b, sqleb
